Organism: Homo sapiens
Source: DisGeNET, all sources
Class: Disease or Syndrome

Score 0.1 to 0.3 (1):
CYP2D6

Score below 0.1, mostly text-mined (6):
CYP1A1, CYP2B6, ACHE, CYP2D7, CYP3A4, PRL

Disease: CYP2D6 polymorphism
UMLS: C3203671
